GO term: tryptophan 5-monooxygenase activity
Species: Drosophila melanogaster
Database: Gene Ontology annotations
Description: Catalysis of the reaction: L-tryptophan + tetrahydrobiopterin + O2 = 5-hydroxy-L-tryptophan + 4-alpha-hydroxytetrahydrobiopterin + H2O.
Identifier: GO:0004510
Synonyms: L-tryptophan hydroxylase activity
Parent terms: is a oxidoreductase activity, acting on paired donors, with incorporation or reduction of molecular oxygen, reduced pteridine as one donor, and incorporation of one atom of oxygen
Aspect: molecular function
Evidence codes: IBA biological aspect of ancestor; IDA direct assay; IEA electronic annotation; IMP mutant phenotype

Genes annotated directly (2):
- Hn (Henna): enables, IDA PMID:1371286; IDA PMID:15480914; IMP (part of serotonin biosynthetic process) PMID:17376153; IEA; 1 more
- Trhn (Tryptophan hydroxylase neuronal): enables, IDA PMID:15822093; IMP (part of serotonin biosynthetic process) PMID:17376153; IEA; IBA
